# hematopoietic stem cell migration

Organism: Canis lupus familiaris
Source: Gene Ontology annotations
Aspect: biological process
Evidence codes: IEA electronic annotation

The orderly movement of a hematopoietic stem cell from one site to another. A hematopoietic stem cell is a cell from which all cells of the lymphoid and myeloid lineages develop, including blood cells and cells of the immune system.

Genes annotated directly (1):
- BCL11B (BCL11 transcription factor B): involved in, IEA

Further genes annotated to more specific terms (3):
GAS6, JAM2, JAM3

Identifier: GO:0035701
Synonyms: hemopoietic stem cell migration
Parent terms: is a cell migration
Child terms with annotated genes: hematopoietic stem cell migration to bone marrow (3)
